Organism: Homo sapiens
Source: miEAA, miRTarBase mature

microRNAs (1):
hsa-miR-26b-5p

microRNA set: TRIM6-TRIM34
